Organism: Homo sapiens
Source: DSigDB
Evidence: text mining of abstracts

Genes named with it (6):
- ALB (albumin): PMID 21561543, 25016740, 20563998, 23792937, 24002366, 24462294
- FGF23 (fibroblast growth factor 23): PMID 23281842, 23281842, 22300739, 21947120, 24462294
- HSD17B4 (hydroxysteroid 17-beta dehydrogenase 4): PMID 22027703, 23416408, 23416408, 23792937, 23792937
- IL6 (interleukin 6): PMID 23184900, 22696892, 24007780, 22897631, 22181351
- PTH (parathyroid hormone): PMID 22660955, 24001747, 20540727, 22623396, 20718162, 24246341
- VDR (vitamin D receptor): PMID 21150840, 22750673, 21561543, 22751936, 21885174, 20363711

Compound: ergocalciferol
